MAP kinase kinase kinase kinase activity
Rattus norvegicus, Gene Ontology annotations

Catalysis of the phosphorylation of serine and threonine residues in a mitogen-activated protein kinase kinase kinase (MAPKKK), resulting in activation of MAPKKK. MAPKKK signaling pathways relay, amplify and integrate signals from the plasma membrane to the nucleus in response to a diverse range of extracellular stimuli.

Identifier: GO:0008349
Synonyms: MAP4K activity; MAPKKKK
Parent terms: is a protein serine/threonine kinase activity
Aspect: molecular function
Evidence codes: IBA biological aspect of ancestor; IEA electronic annotation; ISO sequence orthology

Genes annotated directly (6):
- Map3k7 (mitogen activated protein kinase kinase kinase 7): enables, IEA; ISO
- Map4k2 (mitogen activated protein kinase kinase kinase kinase 2): enables, IEA
- Map4k3 (mitogen-activated protein kinase kinase kinase kinase 3): enables, IEA; IBA
- Map4k4 (mitogen-activated protein kinase kinase kinase kinase 4): enables, ISO
- Map4k5 (mitogen-activated protein kinase kinase kinase kinase 5): enables, IEA; IBA
- Map4k1 (mitogen activated protein kinase kinase kinase kinase 1): enables, IEA; IBA; ISO
